GO term: cellular response to calcium ion starvation
Species: Arabidopsis thaliana
Database: Gene Ontology annotations
Description: Any process that results in a change in state or activity of a cell (in terms of movement, secretion, enzyme production, gene expression, etc.) as a result of deprivation of calcium ions.
Identifier: GO:0072732
Synonyms: cellular response to calcium starvation
Parent terms: is a cellular response to starvation
Aspect: biological process
Evidence codes: IEP expression pattern

Genes annotated directly (1):
- PRP3 (proline-rich protein 3): involved in, IEP PMID:10712533
